Organism: Homo sapiens
Source: miEAA, miRPathDB GO Biological process mature

microRNAs (1):
hsa-miR-34a-5p

microRNA set: negative regulation of early endosome to late endosome transport
